Calcium regulation in cardiac cells
Homo sapiens, Harmonizome dataset WikiPathways Pathways 2024

Link: https://www.wikipathways.org/pathways/WP536.html
Set type: pathway
Association: protein-pathway associations from curated pathways
Measurement: association by literature curation

Genes (151):
GNG5, GNA11, PRKAR2A, PRKD1, ATP1B1, GNG12, ATP2A2, CALM1, GJA3, RGS1, ADCY5, GNG3, ATP2B3, CASQ2, GJB6, CHRM5, CACNA1B, GNG13, RGS3, PRKAR2B, ATP1B2, ADRB3, YWHAB, CACNA1E, PRKCG,
ADCY7, GNB5, PRKACB, GNG8, ADCY2, ORAI1, CHRM4, GNG2, GJB5, ADCY9, GJA9, ITPR1, GJA8, PRKCA, SLC8A3, RGS20, CASQ1, GRK6, PRKCB, GNB3, CHRM2, CALM2, GRK5, PLCB3, ADCY1,
CAMK2B, ATP2B1, CALM3, GNAQ, CACNB3, ADCY8, ATP2A3, CHRM1, KCNJ3, CHRM3, GNAO1, ADRA1B, GJA5, CAMK2A, ATP1B3, ANXA6, FXYD2, CALR, GNAI3, PRKCD, KCNJ5, RYR2, RGS5, PRKCZ, ATP1A4,
ARRB2, RGS16, GNB2, CAMK1, PLN, ADCY6, ADRB1, YWHAZ, GNG4, PRKAR1A, GJB1, CAMK2G, PKIG, CACNB1, RGS6, GJC2, GNAI1, GJB4, RGS18, RGS7, KCNB1, RYR1, ITPR3, ARRB1, CACNA1A,
CACNA1C, GNB1, GJA1, ATP2B2, YWHAH, PRKCE, RYR3, FKBP1A, PRKCH, RGS10, RGS11, GNGT1, PRKACA, YWHAQ, GNB4, GNAS, PKIB, GJB3, RGS14, GJD2, PKIA, ADRA1D, ADRB2, ADCY4, RGS2,
GJC1, PRKCQ, PRKAR1B, ITPR2, GJB2, GNAI2, GJA4, RGS19, CACNA1S, CACNA1D, YWHAE, SFN, GNG11, GRK4, RGS17, GNAZ, SLC8A1, CAMK4, ADRA1A, GNG7, STIM2, ADCY3, CAMK2D, RGS9, YWHAG,
RGS4
